PMC9426921-pcbi.1010378.s013.xlsx-S1 Data-S1 Data The List Of TFs And Motifs Included In The PRISM Library PRDM6
Homo sapiens, Enrichr library Rummagene transcription factors

Study: PMC9426921
Set type: gene sets mined from supplementary tables of open-access papers
Resource: https://rummagene.com/

Genes (548):
AHCTF1 ALX1 ALX3 ALX4 ARHGEF12 ARID3A ARID5A ARNT ARX ASCL1 ATF1 ATF3 ATF5 ATF6 BACH1 BACH2 BARHL1 BARHL2 BARX1 BARX2 BATF BBX BCL3 BCL6 BCL6B
BHLHE40 BSX CARF CBFB CDX1 CDX2 CEBPA CEBPB CENPB CLOCK CNOT3 CPEB1 CREB1 CREM CRX CTCF CUX1 CUX2 DBX2 DDIT3 DEAF1 DLX1 DLX2 DLX3 DLX4
DLX5 DLX6 DMBX1 DMRT1 DMRT2 DMRT3 DMRTA1 DMRTA2 DMRTC2 DMTF1 DNAJC21 E2F1 E2F2 E2F3 E2F5 EGR1 EGR2 EGR3 EGR4 EHF ELF1 ELF2 ELF3 ELF4 ELF5
ELK1 ELK3 ELK4 EMX1 EMX2 EN1 EN2 EOMES EPAS1 ERF ERG ESR1 ESR2 ESRRA ESRRB ESRRG ESX1 ETS1 ETS2 ETV1 ETV2 ETV3 ETV4 ETV5 ETV6
EVX1 EVX2 FEV FEZF2 FLI1 FOS FOSB FOSL1 FOSL2 FOXA1 FOXB1 FOXC2 FOXD1 FOXD2 FOXD3 FOXF1 FOXF2 FOXG1 FOXI1 FOXJ1 FOXJ2 FOXJ3 FOXK1 FOXL1 FOXO1
FOXO3 FOXO4 FOXO6 FOXP1 FOXP2 FOXP3 FOXQ1 GABPA GATA1 GATA2 GATA3 GATA4 GATA5 GATA6 GBX1 GBX2 GCM1 GCM2 GFI1 GLI1 GLI2 GLIS2 GLIS3 GMEB2 GRHL3
GSC GSX2 GTF3C1 GZF1 HBP1 HDX HELT HESX1 HHEX HIC1 HIC2 HINFP HMBOX1 HMX1 HMX2 HMX3 HNF1A HNF1B HNF4A HOMEZ HOXA1 HOXA10 HOXA11 HOXA13 HOXA2
HOXA3 HOXA4 HOXA5 HOXA6 HOXA7 HOXA9 HOXB13 HOXB3 HOXB4 HOXB5 HOXB6 HOXB7 HOXB8 HOXB9 HOXC10 HOXC11 HOXC12 HOXC13 HOXC4 HOXC5 HOXC6 HOXC8 HOXC9 HOXD1 HOXD10
HOXD11 HOXD12 HOXD13 HOXD3 HOXD8 HSF1 HSF2 IKZF1 IKZF2 IKZF3 INSM1 IRF1 IRF2 IRF3 IRF4 IRF5 IRF6 IRF7 IRF9 IRX2 IRX3 IRX4 IRX5 IRX6 ISL1
ISL2 ISX JDP2 JUN JUNB JUND KLF1 KLF10 KLF12 KLF13 KLF14 KLF15 KLF16 KLF4 KLF6 KLF7 KLF8 KLF9 LBX2 LEF1 LHX1 LHX2 LHX3 LHX4 LHX5
LHX6 LHX8 LHX9 LMX1A LMX1B MAF MAFB MAFK MAZ MECOM MEIS1 MEIS2 MEIS3 MEIS3P1 MEIS3P2 MEOX1 MEOX2 MGA MITF MNX1 MSX1 MSX2 MTERF1 MTF1 MTHFS
MYB MYBL1 MYBL2 MYCN MYF5 MYOD1 MYPOP MZF1 NANOG NANOGP1 NANOGP8 NEUROD1 NEUROG1 NFATC1 NFATC2 NFATC3 NFATC4 NFE2L1 NFE2L2 NFIA NFIX NFKB1 NFYA NFYB NFYC
NHLH1 NHLH2 NKX1-1 NKX1-2 NKX2-1 NKX2-2 NKX2-3 NKX2-4 NKX2-5 NKX2-6 NKX3-1 NKX3-2 NKX6-1 NKX6-2 NKX6-3 NOBOX NOTO NR0B1 NR1D1 NR1H2 NR1H3 NR1H4 NR1I2 NR2C1 NR2C2
NR2E1 NR2E3 NR2F1 NR2F2 NR2F6 NR4A1 NR4A2 NR5A1 NR5A2 NR6A1 NRL ONECUT1 ONECUT2 ONECUT3 OSR1 OSR2 OTP OTX1 OTX2 PATZ1 PAX1 PAX4 PAX6 PAX7 PAX9
PBX1 PBX3 PDX1 PGR PHOX2A PHOX2B PITX1 PITX2 PITX3 PKNOX1 PKNOX2 PLAG1 POU1F1 POU2F1 POU2F2 POU2F3 POU3F1 POU3F2 POU3F3 POU3F4 POU4F2 POU4F3 POU6F1 POU6F2 PPARA
PPARG PPARGC1A PRDM11 PRDM16 PRDM4 PRDM5 PROP1 PRRX1 PRRX2 RARA RARB RARG RAX RBPJ REL RELA RELB REST RFX3 RFX4 RFX7 RORA RORB RORC RREB1
RUNX1 RUNX2 RUNX3 RXRA SATB1 SCRT1 SCRT2 SDCCAG8 SHOX2 SIX1 SIX2 SIX3 SIX4 SIX6 SMAD1 SMAD3 SMAD4 SNAI1 SNAI2 SNAI3 SOX1 SOX10 SOX11 SOX12 SOX13
SOX14 SOX15 SOX17 SOX18 SOX2 SOX21 SOX30 SOX4 SOX5 SOX6 SOX7 SOX8 SOX9 SP1 SP100 SP140 SP140L SP2 SP4 SP8 SPDEF SPI1 SPIB SPIC SPZ1
SREBF1 SRY STAT1 STAT2 STAT3 STAT5A STAT5B TBP TBR1 TBX1 TBX15 TBX2 TBX20 TBX21 TBX3 TBX4 TBX5 TBX6 TBXT TCF3 TCF7 TCF7L1 TCF7L2 TEAD1 TEAD3
TEAD4 TFAP2B TFAP2C TFAP2E TFCP2L1 TFEC TGIF1 TGIF2 THAP1 THRA TLX2 TOPORS TP53 TRIM28 UNCX USF1 USF2 VAX1 VAX2 VSX1 VSX2 WT1 YY1 ZBED6 ZBTB1
ZBTB12 ZBTB14 ZBTB18 ZBTB3 ZBTB33 ZBTB49 ZBTB6 ZBTB7A ZBTB7B ZBTB7C ZEB1 ZEB2 ZFP42 ZFX ZIC1 ZIC2 ZIC3 ZIC4 ZIC5 ZKSCAN1 ZKSCAN3 ZKSCAN4 ZKSCAN5 ZNF143 ZNF202
ZNF217 ZNF219 ZNF239 ZNF263 ZNF274 ZNF281 ZNF282 ZNF32 ZNF35 ZNF410 ZNF423 ZNF524 ZNF628 ZNF652 ZNF691 ZNF740 ZNF784 ZSCAN10 ZSCAN20 ZSCAN21 ZSCAN26 ZSCAN4 ZZZ3
